Set: early endosome to late endosome transport (GO:0045022)
Species: Drosophila melanogaster
Database: FlyEnrichr library GO Biological Process GeneRIF Predicted zscore
Set type: genes predicted for the term from their co-expression with genes already linked to it

Genes (14):
Brf, Cap-D3, Cul4, Dark, Ge-1, Hem, mop, Pi3K92E, Sec6, SMC1, Src42A, Sym, Uvrag, vimar
